Compound: RG-4733
Species: Homo sapiens
Database: DGIdb

Targets (7):
- APH1A (aph-1A gamma-secretase subunit): inhibitor; ChEMBL
- APH1B (aph-1B gamma-secretase subunit): inhibitor; ChEMBL
- GLUL (glutamate-ammonia ligase): TTD
- NCSTN (nicastrin): inhibitor; ChEMBL
- PSEN1 (presenilin 1): inhibitor; ChEMBL
- PSEN2 (presenilin 2): inhibitor; ChEMBL
- PSENEN (presenilin enhancer, gamma-secretase subunit): inhibitor; ChEMBL
